Organism: Arabidopsis thaliana
Source: AGRIS AtRegNet (part 1 of 4)

DAP-seq targets, PMID 27203113 (10570):
2-Cys Prx B, 3BETAHSD/D2, 4CL2, 4CL3, 4CL5, 5-FCL, 5PTase14, A/N-InvB, A/N-InvC, A/N-InvD, AAC1, AAE11, AAE13, AAE15, AAE16, AAE17, AAE3, AAP1, AAP3, AAP4, AAP5, AAP7, AAPT1, AARE, AATP1,
ABA2, ABA4, ABC1, ABCA1, ABCA3, ABCA7, ABCA9, ABCB1, ABCB11, ABCB12, ABCB19, ABCB2, ABCB22, ABCB25, ABCB9, ABCC1, ABCC11, ABCC12, ABCC13, ABCC14, ABCC2, ABCC3, ABCC4, ABCC8, ABCD1,
ABCF1, ABCG1, ABCG12, ABCG14, ABCG16, ABCG21, ABCG22, ABCG24, ABCG25, ABCG26, ABCG3, ABCG34, ABCG39, ABCG4, ABCG41, ABCG9, ABCI11, ABCI14, ABCI16, ABCI20, ABCI8, ABCI9, ABF4, ABI1, ABI2,
ABI3, ABIL1, ABIL2, ABIL3, ABO1, ABO3, ABO5, ABP1, ABS2, ACA1, ACA10, ACA11, ACA2, ACA4, ACA8, ACA9, ACBP3, ACBP5, ACC2, ACD32.1, ACD5, ACDO1, ACHT3, ACHT4, ACHT5,
ACI1, ACL, ACL5, ACLA-1, ACLA-2, ACLB-1, ACO2, ACP2, ACR10, ACR3, ACR4, ACR8, ACR9, ACS, ACS5, ACS7, ACS8, ACS9, ACT11, ACT7, ACT8, ACT9, ACX5, ACYB-2, ADA2A,
ADAP, ADC2, ADF10, ADF5, ADG1, ADK1, ADR1, ADR1-L2, ADS1, ADS2, ADSS, ADT2, ADT4, AE7, AFB3, AFB4, AFH14, AFP1, AFP2, AFP3, AFR, AG, AGAL2, AGC2-1, AGD2,
AGD4, AGD6, AGF1, AGF2, AGG3, AGL104, AGL12, AGL15, AGL16, AGL18, AGL20, AGL23, AGL24, AGL28, AGL31, AGL33, AGL34, AGL36, AGL41, AGL42, AGL46, AGL55, AGL56, AGL57, AGL6,
AGL61, AGL62, AGL65, AGL71, AGL72, AGL79, AGL8, AGL81, AGL82, AGL86, AGL87, AGL90, AGL91, AGL99, AGO10, AGO3, AGO4, AGO6, AGO7, AGP10, AGP12, AGP15, AGP24, AGP25, AGP27,
AGP30, AGP31, AGP41, AGP5, AGP7, AGT3, AHBP-1B, AHL19, AHL22, AHP1, AHP2, AHP3, AHP4, AIG2L, AIL7, AILP1, AIP2, AIR3, AIRP1, AIRP2, AK-HSDH I, AK-HSDH II, AKINBETA1, AL2, AL4,
AL5, AL6, ALA1, ALA3, ALB1, ALB3, ALC, ALDH2B4, ALDH2C4, ALDH3I1, ALG10, ALL1, ALMT9, ALN, ALPHA DOX2, ALPHA-SNAP2, ALPHA-VPE, ALY3, AMS, AMSH1, AMSH3, AMT1;2, AMY1, AMY2, AN3,
ANAC026, ANAC087, ANK, ANL2, ANNAT1, ANNAT4, ANT, ANT1, ANX1, AO, AOC3, AOC4, AOP2, AOS, AOX1A, AOX1D, AP2, AP3, APC11, APC2, APC3, APC4, APC8, APEM9, APG7,
APG8A, APK, APK1A, APK3, APL, APL4, APM1, APO1, APPR6, APR1, APRL6, APRL7, APRR2, APRR8, APS2, APT1, APT2, APT3, APT4, APX3, APY2, AR401, AR781, AR791, ARA-2,
ARA12, ARA4, ARA6, ARABIDILLO-1, ARABIDILLO-2, ARAC9, ARAD1, ARC5, AREB3, ARF1, ARF11, ARF16, ARF17, ARF19, ARF2, ARF3, ARF4, ARF9, ARFA1B, ARFB1A, ARG1, ARGAH1, ARI12, ARI13, ARI14,
ARI2, ARI5, ARI6, ARI8, ARIA, ARK3, ARL2, ARO1, ARO4, ARP1, ARP4, ARP7, ARP9, ARPC4, ARR11, ARR15, ARR3, ARR6, ARR7, ARR9, ArRABA1h, ARV1, AS1, AS2, ASA1,
ASD2, ASE1, ASF1B, ASG4, ASG8, ASHH1, ASHH4, ASL1, ASL15, ASL5, ASML2, ASP2, ASP4, ASP5, ASPG1, AST56, AT-HF, AT-HSFA7B, AT-HSFB2B, At17.1, AT1G01115, AT1G01150, AT1G01225, AT1G01260, AT1G01320,
AT1G01390, AT1G01490, AT1G01500, AT1G01630, AT1G01730, AT1G01830, AT1G01840, AT1G01930, AT1G02020, AT1G02070, AT1G02080, AT1G02150, AT1G02180, AT1G02210, AT1G02228, AT1G02260, AT1G02360, AT1G02380, AT1G02391, AT1G02460, AT1G02470, AT1G02490, AT1G02540, AT1G02630, AT1G02650,
AT1G02710, AT1G02890, AT1G02990, AT1G03022, AT1G03040, AT1G03280, AT1G03365, AT1G03440, AT1G03580, AT1G03590, AT1G03687, AT1G03730, AT1G03820, AT1G03830, AT1G03920, AT1G04000, AT1G04030, AT1G04040, AT1G04140, AT1G04150, AT1G04171, AT1G04300, AT1G04320, AT1G04330, AT1G04425,
AT1G04430, AT1G04445, AT1G04501, AT1G04560, AT1G04670, AT1G04684, AT1G04790, AT1G04800, AT1G04840, AT1G04880, AT1G04990, AT1G05070, AT1G05120, AT1G05140, AT1G05150, AT1G05170, AT1G05205, AT1G05220, AT1G05280, AT1G05290, AT1G05291, AT1G05320, AT1G05330, AT1G05370, AT1G05380,
AT1G05510, AT1G05520, AT1G05540, AT1G05640, AT1G05675, AT1G05710, AT1G05740, AT1G05785, AT1G05790, AT1G05910, AT1G05920, AT1G05950, AT1G06020, AT1G06060, AT1G06148, AT1G06149, AT1G06200, AT1G06250, AT1G06340, AT1G06360, AT1G06420, AT1G06450, AT1G06475, AT1G06550, AT1G06580,
AT1G06640, AT1G06700, AT1G06720, AT1G06810, AT1G06830, AT1G06840, AT1G06890, AT1G06930, AT1G06960, AT1G06980, AT1G06990, AT1G07030, AT1G07070, AT1G07080, AT1G07100, AT1G07120, AT1G07200, AT1G07210, AT1G07220, AT1G07280, AT1G07300, AT1G07473, AT1G07480, AT1G07520, AT1G07550,
AT1G07650, AT1G07690, AT1G07710, AT1G07750, AT1G07850, AT1G07990, AT1G08050, AT1G08160, AT1G08165, AT1G08270, AT1G08280, AT1G08315, AT1G08340, AT1G08350, AT1G08890, AT1G08940, AT1G09040, AT1G09110, AT1G09130, AT1G09160, AT1G09170, AT1G09195, AT1G09200, AT1G09250, AT1G09260,
AT1G09280, AT1G09320, AT1G09400, AT1G09460, AT1G09510, AT1G09575, AT1G09580, AT1G09625, AT1G09710, AT1G09730, AT1G09812, AT1G09820, AT1G09880, AT1G09932, AT1G09980, AT1G10020, AT1G10040, AT1G10095, AT1G10120, AT1G10300, AT1G10385, AT1G10410, AT1G10455, AT1G10610, AT1G10640,
AT1G10650, AT1G10690, AT1G10747, AT1G10750, AT1G10780, AT1G10820, AT1G10850, AT1G10865, AT1G10890, AT1G10900, AT1G11030, AT1G11060, AT1G11070, AT1G11112, AT1G11120, AT1G11125, AT1G11160, AT1G11170, AT1G11185, AT1G11210, AT1G11362, AT1G11370, AT1G11380, AT1G11620, AT1G11660,
AT1G11670, AT1G11700, AT1G11710, AT1G11730, AT1G11820, AT1G11915, AT1G11950, AT1G11960, AT1G12015, AT1G12070, AT1G12080, AT1G12100, AT1G12120, AT1G12180, AT1G12190, AT1G12320, AT1G12380, AT1G12423, AT1G12440, AT1G12490, AT1G12500, AT1G12630, AT1G12672, AT1G12720, AT1G12790,
AT1G12805, AT1G12830, AT1G12938, AT1G12990, AT1G13000, AT1G13030, AT1G13195, AT1G13200, AT1G13230, AT1G13310, AT1G13380, AT1G13410, AT1G13485, AT1G13550, AT1G13605, AT1G13607, AT1G13635, AT1G13670, AT1G13820, AT1G13830, AT1G13920, AT1G13930, AT1G13940, AT1G14020, AT1G14040,
AT1G14048, AT1G14130, AT1G14180, AT1G14240, AT1G14250, AT1G14260, AT1G14340, AT1G14480, AT1G14518, AT1G14590, AT1G14630, AT1G14640, AT1G14686, AT1G14688, AT1G14710, AT1G14730, AT1G14755, AT1G14770, AT1G14820, AT1G14910, AT1G14970, AT1G15010, AT1G15045, AT1G15090, AT1G15130,
AT1G15160, AT1G15230, AT1G15270, AT1G15290, AT1G15330, AT1G15370, AT1G15430, AT1G15450, AT1G15490, AT1G15560, AT1G15670, AT1G15740, AT1G15757, AT1G15760, AT1G15840, AT1G15860, AT1G15890, AT1G15940, AT1G16000, AT1G16040, AT1G16220, AT1G16310, AT1G16500, AT1G16520, AT1G16550,
AT1G16630, AT1G16640, AT1G16670, AT1G16680, AT1G16750, AT1G16770, AT1G16790, AT1G16825, AT1G16840, AT1G16950, AT1G16960, AT1G17090, AT1G17200, AT1G17230, AT1G17285, AT1G17340, AT1G17410, AT1G17495, AT1G17500, AT1G17640, AT1G17680, AT1G17780, AT1G17830, AT1G17910, AT1G17930,
AT1G17940, AT1G17960, AT1G18130, AT1G18210, AT1G18265, AT1G18270, AT1G18290, AT1G18382, AT1G18410, AT1G18470, AT1G18610, AT1G18660, AT1G18700, AT1G18720, AT1G18740, AT1G18770, AT1G18810, AT1G18871, AT1G18900, AT1G19000, AT1G19010, AT1G19025, AT1G19160, AT1G19320, AT1G19330,
AT1G19340, AT1G19420, AT1G19430, AT1G19470, AT1G19530, AT1G19600, AT1G19690, AT1G19715, AT1G19835, AT1G19840, AT1G19860, AT1G19980, AT1G20132, AT1G20240, AT1G20270, AT1G20360, AT1G20370, AT1G20380, AT1G20430, AT1G20470, AT1G20500, AT1G20530, AT1G20540, AT1G20550, AT1G20640,
AT1G20680, AT1G20730, AT1G20735, AT1G20760, AT1G20800, AT1G20820, AT1G20823, AT1G20870, AT1G20875, AT1G20890, AT1G20910, AT1G20967, AT1G20970, AT1G21000, AT1G21070, AT1G21090, AT1G21140, AT1G21150, AT1G21160, AT1G21300, AT1G21320, AT1G21400, AT1G21420, AT1G21440, AT1G21475,
AT1G21500, AT1G21520, AT1G21530, AT1G21560, AT1G21660, AT1G21670, AT1G21730, AT1G21738, AT1G21800, AT1G21810, AT1G21830, AT1G21835, AT1G21920, AT1G21925, AT1G21950, AT1G21960, AT1G21975, AT1G21990, AT1G22030, AT1G22060, AT1G22065, AT1G22067, AT1G22100, AT1G22110, AT1G22140,
AT1G22160, AT1G22190, AT1G22230, AT1G22250, AT1G22410, AT1G22440, AT1G22460, AT1G22480, AT1G22490, AT1G22560, AT1G22600, AT1G22610, AT1G22660, AT1G22700, AT1G22720, AT1G22730, AT1G22810, AT1G22882, AT1G22950, AT1G23040, AT1G23050, AT1G23052, AT1G23070, AT1G23074, AT1G23100,
AT1G23130, AT1G23149, AT1G23150, AT1G23180, AT1G23200, AT1G23201, AT1G23240, AT1G23270, AT1G23330, AT1G23340, AT1G23350, AT1G23390, AT1G23440, AT1G23450, AT1G23510, AT1G23620, AT1G23700, AT1G23880, AT1G23910, AT1G23940, AT1G24000, AT1G24030, AT1G24050, AT1G24095, AT1G24130,
AT1G24145, AT1G24160, AT1G24210, AT1G24320, AT1G24388, AT1G24420, AT1G24485, AT1G24575, AT1G24577, AT1G24580, AT1G24640, AT1G25260, AT1G25300, AT1G25320, AT1G25370, AT1G25390, AT1G25472, AT1G25500, AT1G25570, AT1G26170, AT1G26190, AT1G26240, AT1G26380, AT1G26450, AT1G26550,
AT1G26558, AT1G26580, AT1G26610, AT1G26680, AT1G26690, AT1G26710, AT1G26730, AT1G26762, AT1G26773, AT1G26790, AT1G26798, AT1G26799, AT1G26916, AT1G26921, AT1G26930, AT1G26940, AT1G26950, AT1G26990, AT1G27100, AT1G27110, AT1G27120, AT1G27135, AT1G27150, AT1G27160, AT1G27170,
AT1G27180, AT1G27190, AT1G27200, AT1G27210, AT1G27250, AT1G27570, AT1G27580, AT1G27595, AT1G27620, AT1G27640, AT1G27660, AT1G27690, AT1G27750, AT1G27752, AT1G27850, AT1G27900, AT1G28020, AT1G28070, AT1G28080, AT1G28100, AT1G28120, AT1G28135, AT1G28280, AT1G28305, AT1G28306,
AT1G28350, AT1G28390, AT1G28400, AT1G28447, AT1G28580, AT1G29000, AT1G29030, AT1G29060, AT1G29080, AT1G29100, AT1G29160, AT1G29195, AT1G29290, AT1G29310, AT1G29320, AT1G29470, AT1G29520, AT1G29530, AT1G29560, AT1G29640, AT1G29650, AT1G29660, AT1G29670, AT1G29715, AT1G29740,
AT1G29780, AT1G29785, AT1G29810, AT1G29840, AT1G29850, AT1G29950, AT1G29965, AT1G29980, AT1G30016, AT1G30050, AT1G30060, AT1G30070, AT1G30080, AT1G30090, AT1G30140, AT1G30150, AT1G30190, AT1G30250, AT1G30260, AT1G30280, AT1G30290, AT1G30310, AT1G30320, AT1G30340, AT1G30350,
AT1G30430, AT1G30630, AT1G30660, AT1G30690, AT1G30760, AT1G30780, AT1G30820, AT1G30860, AT1G30945, AT1G30960, AT1G31040, AT1G31050, AT1G31175, AT1G31210, AT1G31220, AT1G31250, AT1G31310, AT1G31370, AT1G31380, AT1G31430, AT1G31440, AT1G31485, AT1G31490, AT1G31670, AT1G31690,
AT1G31730, AT1G31772, AT1G31840, AT1G31850, AT1G31900, AT1G31935, AT1G31940, AT1G31983, AT1G31990, AT1G32030, AT1G32090, AT1G32110, AT1G32160, AT1G32172, AT1G32190, AT1G32220, AT1G32250, AT1G32280, AT1G32337, AT1G32390, AT1G32520, AT1G32530, AT1G32570, AT1G32650, AT1G32670,
AT1G32700, AT1G32740, AT1G32930, AT1G33070, AT1G33100, AT1G33110, AT1G33160, AT1G33170, AT1G33200, AT1G33230, AT1G33250, AT1G33260, AT1G33265, AT1G33300, AT1G33330, AT1G33440, AT1G33450, AT1G33470, AT1G33475, AT1G33510, AT1G33600, AT1G33607, AT1G33660, AT1G33740, AT1G33785,
AT1G33810, AT1G33817, AT1G33835, AT1G33870, AT1G33950, AT1G34030, AT1G34095, AT1G34160, AT1G34250, AT1G34300, AT1G34320, AT1G34360, AT1G34405, AT1G34420, AT1G34530, AT1G34545, AT1G34560, AT1G34590, AT1G34660, AT1G34680, AT1G34904, AT1G35115, AT1G35143, AT1G35146, AT1G35200,
AT1G35210, AT1G35220, AT1G35270, AT1G35290, AT1G35330, AT1G35350, AT1G35370, AT1G35465, AT1G35510, AT1G35513, AT1G35630, AT1G35660, AT1G35710, AT1G35740, AT1G35745, AT1G35780, AT1G35820, AT1G35830, AT1G35840, AT1G35900, AT1G35920, AT1G35980, AT1G35990, AT1G36010, AT1G36020,
AT1G36030, AT1G36060, AT1G36070, AT1G36095, AT1G36110, AT1G36140, AT1G36190, AT1G36200, AT1G36210, AT1G36225, AT1G36310, AT1G36320, AT1G36350, AT1G36360, AT1G36380, AT1G36390, AT1G36406, AT1G36420, AT1G36480, AT1G36490, AT1G36510, AT1G36640, AT1G36670, AT1G36700, AT1G36730,
AT1G36732, AT1G36880, AT1G36890, AT1G36910, AT1G36920, AT1G36922, AT1G36927, AT1G36933, AT1G36936, AT1G36940, AT1G36942, AT1G36950, AT1G36960, AT1G36970, AT1G36990, AT1G37020, AT1G37037, AT1G37080, AT1G37113, AT1G37120, AT1G37162, AT1G38140, AT1G38149, AT1G38185, AT1G40089,
AT1G40091, AT1G40470, AT1G41820, AT1G41840, AT1G41860, AT1G42130, AT1G42310, AT1G42350, AT1G42385, AT1G42390, AT1G42430, AT1G42450, AT1G42460, AT1G42470, AT1G42480, AT1G42570, AT1G42580, AT1G42700, AT1G42816, AT1G42852, AT1G42924, AT1G43000, AT1G43020, AT1G43030, AT1G43040,
AT1G43120, AT1G43145, AT1G43150, AT1G43310, AT1G43330, AT1G43387, AT1G43575, AT1G43624, AT1G43675, AT1G43730, AT1G43760, AT1G43770, AT1G43810, AT1G43883, AT1G43897, AT1G43910, AT1G43920, AT1G43980, AT1G43997, AT1G44010, AT1G44020, AT1G44040, AT1G44160, AT1G44180, AT1G44191,
AT1G44224, AT1G44286, AT1G44414, AT1G44542, AT1G44608, AT1G44674, AT1G44740, AT1G44780, AT1G44790, AT1G44830, AT1G44835, AT1G44890, AT1G44920, AT1G44990, AT1G45010, AT1G45030, AT1G45120, AT1G45140, AT1G45150, AT1G45160, AT1G45180, AT1G45207, AT1G46048, AT1G46192, AT1G46336,
AT1G46552, AT1G46840, AT1G47278, AT1G47280, AT1G47317, AT1G47340, AT1G47360, AT1G47370, AT1G47380, AT1G47400, AT1G47465, AT1G47480, AT1G47495, AT1G47570, AT1G47655, AT1G47670, AT1G47730, AT1G47765, AT1G47860, AT1G47900, AT1G47946, AT1G48010, AT1G48070, AT1G48080, AT1G48090,
AT1G48120, AT1G48150, AT1G48210, AT1G48220, AT1G48290, AT1G48360, AT1G48490, AT1G48530, AT1G48590, AT1G48598, AT1G48610, AT1G48650, AT1G48670, AT1G48720, AT1G48750, AT1G48830, AT1G48840, AT1G48970, AT1G48980, AT1G49000, AT1G49032, AT1G49050, AT1G49170, AT1G49200, AT1G49210,
AT1G49220, AT1G49230, AT1G49250, AT1G49260, AT1G49310, AT1G49370, AT1G49390, AT1G49405, AT1G49440, AT1G49460, AT1G49470, AT1G49475, AT1G49520, AT1G49590, AT1G49610, AT1G49730, AT1G49750, AT1G49800, AT1G49840, AT1G49850, AT1G49900, AT1G49930, AT1G50020, AT1G50100, AT1G50110,
AT1G50120, AT1G50130, AT1G50325, AT1G50330, AT1G50380, AT1G50390, AT1G50410, AT1G50450, AT1G50470, AT1G50570, AT1G50603, AT1G50620, AT1G50630, AT1G50650, AT1G50660, AT1G50670, AT1G50730, AT1G50732, AT1G50750, AT1G50760, AT1G50790, AT1G50820, AT1G50950, AT1G50970, AT1G50980,
AT1G51035, AT1G51050, AT1G51080, AT1G51130, AT1G51172, AT1G51175, AT1G51200, AT1G51230, AT1G51300, AT1G51340, AT1G51355, AT1G51380, AT1G51400, AT1G51410, AT1G51520, AT1G51610, AT1G51720, AT1G51745, AT1G51750, AT1G51770, AT1G51802, AT1G51805, AT1G51820, AT1G51830, AT1G51870,
AT1G51890, AT1G51910, AT1G51930, AT1G51970, AT1G51980, AT1G51990, AT1G52070, AT1G52110, AT1G52130, AT1G52140, AT1G52155, AT1G52190, AT1G52211, AT1G52300, AT1G52320, AT1G52342, AT1G52360, AT1G52560, AT1G52565, AT1G52600, AT1G52610, AT1G52615, AT1G52696, AT1G52700, AT1G52710,
AT1G52820, AT1G52825, AT1G52950, AT1G52990, AT1G53035, AT1G53050, AT1G53060, AT1G53070, AT1G53163, AT1G53180, AT1G53190, AT1G53210, AT1G53220, AT1G53330, AT1G53350, AT1G53366, AT1G53370, AT1G53380, AT1G53410, AT1G53430, AT1G53560, AT1G53625, AT1G53635, AT1G53640, AT1G53645,
AT1G53660, AT1G53785, AT1G53950, AT1G53980, AT1G54070, AT1G54095, AT1G54200, AT1G54217, AT1G54220, AT1G54240, AT1G54310, AT1G54320, AT1G54410, AT1G54430, AT1G54440, AT1G54460, AT1G54550, AT1G54610, AT1G54620, AT1G54750, AT1G54820, AT1G54860, AT1G54950, AT1G54955, AT1G54980,
AT1G55050, AT1G55070, AT1G55100, AT1G55170, AT1G55200, AT1G55207, AT1G55210, AT1G55230, AT1G55265, AT1G55360, AT1G55475, AT1G55525, AT1G55530, AT1G55550, AT1G55590, AT1G55615, AT1G55680, AT1G55750, AT1G55800, AT1G55950, AT1G55964, AT1G56020, AT1G56100, AT1G56130, AT1G56140,
AT1G56210, AT1G56242, AT1G56390, AT1G56418, AT1G56420, AT1G56460, AT1G56470, AT1G56480, AT1G56500, AT1G56520, AT1G56612, AT1G56630, AT1G56640, AT1G56660, AT1G56670, AT1G56700, AT1G57530, AT1G57600, AT1G57610, AT1G57650, AT1G57660, AT1G57670, AT1G57690, AT1G57700, AT1G57710,
AT1G57760, AT1G57775, AT1G57777, AT1G57780, AT1G57790, AT1G58025, AT1G58037, AT1G58040, AT1G58050, AT1G58055, AT1G58070, AT1G58090, AT1G58130, AT1G58230, AT1G58235, AT1G58242, AT1G58248, AT1G58265, AT1G58390, AT1G58400, AT1G58410, AT1G58420, AT1G58460, AT1G58590, AT1G58602,
AT1G58643, AT1G59453, AT1G59535, AT1G59550, AT1G59660, AT1G59722, AT1G59740, AT1G59780, AT1G59910, AT1G60010, AT1G60060, AT1G60070, AT1G60120, AT1G60130, AT1G60160, AT1G60200, AT1G60230, AT1G60310, AT1G60480, AT1G60590, AT1G60640, AT1G60670, AT1G60783, AT1G60820, AT1G61090,
AT1G61095, AT1G61105, AT1G61150, AT1G61170, AT1G61230, AT1G61240, AT1G61255, AT1G61260, AT1G61320, AT1G61350, AT1G61353, AT1G61360, AT1G61370, AT1G61390, AT1G61470, AT1G61575, AT1G61600, AT1G61650, AT1G61660, AT1G61667, AT1G61688, AT1G61710, AT1G61730, AT1G61740, AT1G61750,
AT1G61760, AT1G61840, AT1G61850, AT1G61890, AT1G61900, AT1G61910, AT1G61920, AT1G61930, AT1G61980, AT1G62030, AT1G62045, AT1G62085, AT1G62095, AT1G62120, AT1G62170, AT1G62181, AT1G62210, AT1G62214, AT1G62250, AT1G62270, AT1G62301, AT1G62305, AT1G62310, AT1G62420, AT1G62421,
AT1G62480, AT1G62520, AT1G62550, AT1G62660, AT1G62766, AT1G62850, AT1G62870, AT1G62880, AT1G62950, AT1G63010, AT1G63060, AT1G63105, AT1G63110, AT1G63140, AT1G63200, AT1G63205, AT1G63206, AT1G63220, AT1G63230, AT1G63300, AT1G63320, AT1G63410, AT1G63420, AT1G63430, AT1G63480,
AT1G63490, AT1G63520, AT1G63530, AT1G63580, AT1G63660, AT1G63720, AT1G63730, AT1G63740, AT1G63770, AT1G63830, AT1G63835, AT1G63855, AT1G63920, AT1G63950, AT1G63960, AT1G64100, AT1G64140, AT1G64142, AT1G64180, AT1G64195, AT1G64235, AT1G64290, AT1G64355, AT1G64380, AT1G64385,
AT1G64450, AT1G64510, AT1G64540, AT1G64561, AT1G64580, AT1G64610, AT1G64625, AT1G64700, AT1G64730, AT1G64760, AT1G64850, AT1G64870, AT1G64880, AT1G64890, AT1G64920, AT1G65020, AT1G65050, AT1G65150, AT1G65230, AT1G65270, AT1G65342, AT1G65352, AT1G65560, AT1G65570, AT1G65780,
AT1G65810, AT1G65830, AT1G65850, AT1G65920, AT1G66020, AT1G66070, AT1G66080, AT1G66100, AT1G66110, AT1G66130, AT1G66210, AT1G66245, AT1G66250, AT1G66310, AT1G66360, AT1G66450, AT1G66460, AT1G66480, AT1G66490, AT1G66510, AT1G66650, AT1G66760, AT1G66860, AT1G66900, AT1G67050,
AT1G67105, AT1G67120, AT1G67150, AT1G67160, AT1G67190, AT1G67240, AT1G67280, AT1G67310, AT1G67325, AT1G67328, AT1G67340, AT1G67350, AT1G67365, AT1G67480, AT1G67530, AT1G67623, AT1G67640, AT1G67700, AT1G67720, AT1G67750, AT1G67780, AT1G67785, AT1G67792, AT1G67800, AT1G67820,
AT1G67865, AT1G67870, AT1G67890, AT1G67900, AT1G67950, AT1G68040, AT1G68080, AT1G68140, AT1G68185, AT1G68220, AT1G68240, AT1G68250, AT1G68330, AT1G68340, AT1G68350, AT1G68360, AT1G68380, AT1G68400, AT1G68430, AT1G68490, AT1G68500, AT1G68526, AT1G68552, AT1G68568, AT1G68570,
AT1G68580, AT1G68585, AT1G68700, AT1G68710, AT1G68810, AT1G68820, AT1G68907, AT1G68920, AT1G68935, AT1G68945, AT1G69030, AT1G69070, AT1G69140, AT1G69160, AT1G69170, AT1G69190, AT1G69250, AT1G69252, AT1G69300, AT1G69350, AT1G69360, AT1G69400, AT1G69420, AT1G69450, AT1G69520,
AT1G69526, AT1G69570, AT1G69572, AT1G69580, AT1G69610, AT1G69760, AT1G69790, AT1G69840, AT1G69860, AT1G69900, AT1G69910, AT1G69950, AT1G69990, AT1G70010, AT1G70020, AT1G70030, AT1G70040, AT1G70080, AT1G70100, AT1G70110, AT1G70130, AT1G70200, AT1G70220, AT1G70250, AT1G70270,
AT1G70280, AT1G70380, AT1G70390, AT1G70400, AT1G70420, AT1G70430, AT1G70450, AT1G70470, AT1G70505, AT1G70550, AT1G70630, AT1G70680, AT1G70740, AT1G70750, AT1G70770, AT1G70780, AT1G70782, AT1G70810, AT1G70870, AT1G70944, AT1G70970, AT1G70985, AT1G70990, AT1G71015, AT1G71020,
AT1G71070, AT1G71110, AT1G71240, AT1G71690, AT1G71691, AT1G71695, AT1G71710, AT1G71760, AT1G71828, AT1G71840, AT1G71870, AT1G72010, AT1G72070, AT1G72140, AT1G72180, AT1G72190, AT1G72200, AT1G72210, AT1G72220, AT1G72230, AT1G72270, AT1G72416, AT1G72420, AT1G72430, AT1G72490,
AT1G72570, AT1G72580, AT1G72600, AT1G72640, AT1G72690, AT1G72720, AT1G72760, AT1G72780, AT1G72840, AT1G72880, AT1G72960, AT1G73020, AT1G73066, AT1G73130, AT1G73180, AT1G73200, AT1G73230, AT1G73325, AT1G73390, AT1G73530, AT1G73580, AT1G73630, AT1G73660, AT1G73740, AT1G73850,
AT1G73875, AT1G73890, AT1G74010, AT1G74130, AT1G74205, AT1G74240, AT1G74390, AT1G74458, AT1G74630, AT1G74680, AT1G74730, AT1G74750, AT1G74790, AT1G74840, AT1G74940, AT1G75060, AT1G75090, AT1G75210, AT1G75230, AT1G75295, AT1G75388, AT1G75394, AT1G75460, AT1G75510, AT1G75530,
AT1G75550, AT1G75570, AT1G75580, AT1G75600, AT1G75620, AT1G75710, AT1G75717, AT1G75730, AT1G75760, AT1G75770, AT1G75800, AT1G75810, AT1G75890, AT1G75900, AT1G75920, AT1G75980, AT1G75990, AT1G76070, AT1G76110, AT1G76140, AT1G76190, AT1G76270, AT1G76350, AT1G76360, AT1G76380,
AT1G76400, AT1G76405, AT1G76440, AT1G76460, AT1G76470, AT1G76510, AT1G76580, AT1G76590, AT1G76600, AT1G76620, AT1G76630, AT1G76660, AT1G76700, AT1G76770, AT1G76780, AT1G76800, AT1G76870, AT1G76878, AT1G76880, AT1G76892, AT1G76910, AT1G76940, AT1G76954, AT1G76994, AT1G77020,
AT1G77040, AT1G77060, AT1G77090, AT1G77150, AT1G77230, AT1G77250, AT1G77290, AT1G77405, AT1G77460, AT1G77480, AT1G77500, AT1G77525, AT1G77570, AT1G77600, AT1G77610, AT1G77640, AT1G77655, AT1G77670, AT1G77680, AT1G77682, AT1G77746, AT1G77750, AT1G77765, AT1G77810, AT1G77830,
AT1G77855, AT1G77880, AT1G77885, AT1G77890, AT1G77910, AT1G77930, AT1G77940, AT1G78010, AT1G78030, AT1G78060, AT1G78110, AT1G78170, AT1G78180, AT1G78200, AT1G78250, AT1G78480, AT1G78520, AT1G78810, AT1G78820, AT1G78860, AT1G78865, AT1G78890, AT1G78930, AT1G78995, AT1G79020,
AT1G79120, AT1G79130, AT1G79170, AT1G79240, AT1G79245, AT1G79420, AT1G79470, AT1G79510, AT1G79520, AT1G79640, AT1G79720, AT1G79740, AT1G80000, AT1G80020, AT1G80030, AT1G80040, AT1G80060, AT1G80120, AT1G80133, AT1G80140, AT1G80170, AT1G80200, AT1G80220, AT1G80360, AT1G80450,
AT1G80510, AT1G80520, AT1G80530, AT1G80540, AT1G80580, AT1G80620, AT1G80640, AT1G80690, AT1G80750, AT1G80810, AT1G80831, AT1G80870, AT1G80940, AT1G80960, AT2G01023, AT2G01060, AT2G01080, AT2G01210, AT2G01220, AT2G01275, AT2G01310, AT2G01372, AT2G01410, AT2G01440, AT2G01560,
AT2G01580, AT2G01680, AT2G01710, AT2G01755, AT2G01800, AT2G01810, AT2G01818, AT2G01820, AT2G01900, AT2G01913, AT2G01990, AT2G02060, AT2G02103, AT2G02190, AT2G02210, AT2G02430, AT2G02520, AT2G02620, AT2G02640, AT2G02680, AT2G02690, AT2G02700, AT2G02795, AT2G02830, AT2G02880,
AT2G03100, AT2G03110, AT2G03200, AT2G03240, AT2G03250, AT2G03291, AT2G03300, AT2G03350, AT2G03420, AT2G03490, AT2G03500, AT2G03540, AT2G03630, AT2G03650, AT2G03700, AT2G03770, AT2G03790, AT2G03810, AT2G03822, AT2G03930, AT2G03933, AT2G03970, AT2G03972, AT2G04020, AT2G04036,
AT2G04037, AT2G04047, AT2G04050, AT2G04070, AT2G04090, AT2G04100, AT2G04170, AT2G04210, AT2G04230, AT2G04235, AT2G04260, AT2G04290, AT2G04340, AT2G04460, AT2G04540, AT2G04580, AT2G04620, AT2G04650, AT2G04675, AT2G04700, AT2G04740, AT2G04770, AT2G04795, AT2G04800, AT2G04820,
AT2G04925, AT2G05020, AT2G05025, AT2G05050, AT2G05150, AT2G05200, AT2G05240, AT2G05270, AT2G05294, AT2G05320, AT2G05330, AT2G05340, AT2G05350, AT2G05390, AT2G05500, AT2G05540, AT2G05550, AT2G05560, AT2G05580, AT2G05590, AT2G05600, AT2G05632, AT2G05640, AT2G05715, AT2G05750,
AT2G05760, AT2G05786, AT2G05830, AT2G05845, AT2G05910, AT2G05914, AT2G05920, AT2G05935, AT2G05950, AT2G05970, AT2G05980, AT2G05985, AT2G06020, AT2G06040, AT2G06140, AT2G06170, AT2G06190, AT2G06235, AT2G06280, AT2G06390, AT2G06400, AT2G06410, AT2G06500, AT2G06660, AT2G06750,
AT2G06760, AT2G06770, AT2G06775, AT2G06822, AT2G06880, AT2G06912, AT2G06985, AT2G07042, AT2G07070, AT2G07160, AT2G07170, AT2G07180, AT2G07210, AT2G07240, AT2G07270, AT2G07310, AT2G07360, AT2G07420, AT2G07521, AT2G07550, AT2G07580, AT2G07600, AT2G07687, AT2G07716, AT2G07790,
AT2G07791, AT2G07811, AT2G07835, AT2G08986, AT2G09795, AT2G09900, AT2G10020, AT2G10160, AT2G10253, AT2G10256, AT2G10260, AT2G10265, AT2G10405, AT2G10537, AT2G10555, AT2G10608, AT2G10614, AT2G10735, AT2G10940, AT2G10960, AT2G10965, AT2G10975, AT2G10980, AT2G10990, AT2G11005,
AT2G11030, AT2G11040, AT2G11135, AT2G11150, AT2G11165, AT2G11220, AT2G11240, AT2G11300, AT2G11330, AT2G11345, AT2G11410, AT2G11462, AT2G11600, AT2G11620, AT2G11630, AT2G11820, AT2G11870, AT2G12320, AT2G12325, AT2G12330, AT2G12340, AT2G12407, AT2G12410, AT2G12440, AT2G12450,
AT2G12462, AT2G12510, AT2G12640, AT2G12646, AT2G12650, AT2G12760, AT2G12770, AT2G12870, AT2G12910, AT2G13060, AT2G13110, AT2G13115, AT2G13116, AT2G13150, AT2G13170, AT2G13280, AT2G13295, AT2G13350, AT2G13363, AT2G13450, AT2G13460, AT2G13469, AT2G13520, AT2G13542, AT2G13547,
AT2G13590, AT2G13706, AT2G13760, AT2G13840, AT2G13851, AT2G13900, AT2G13970, AT2G13990, AT2G14045, AT2G14060, AT2G14070, AT2G14090, AT2G14110, AT2G14160, AT2G14180, AT2G14200, AT2G14220, AT2G14270, AT2G14280, AT2G14288, AT2G14290, AT2G14440, AT2G14450, AT2G14500, AT2G14600,
AT2G14605, AT2G14630, AT2G14690, AT2G14692, AT2G14700, AT2G14730, AT2G14790, AT2G14793, AT2G14840, AT2G14843, AT2G14860, AT2G14900, AT2G14940, AT2G14950, AT2G14980, AT2G15010, AT2G15017, AT2G15025, AT2G15100, AT2G15150, AT2G15170, AT2G15180, AT2G15240, AT2G15250, AT2G15270,
AT2G15320, AT2G15325, AT2G15360, AT2G15440, AT2G15500, AT2G15580, AT2G15590, AT2G15710, AT2G15720, AT2G15730, AT2G15740, AT2G15760, AT2G15800, AT2G15830, AT2G15850, AT2G16000, AT2G16015, AT2G16018, AT2G16019, AT2G16050, AT2G16200, AT2G16225, AT2G16240, AT2G16290, AT2G16385,
AT2G16405, AT2G16450, AT2G16460, AT2G16535, AT2G16560, AT2G16580, AT2G16592, AT2G16670, AT2G16680, AT2G16690, AT2G16750, AT2G16760, AT2G16840, AT2G16860, AT2G16870, AT2G16881, AT2G16900, AT2G16940, AT2G16960, AT2G16980, AT2G16990, AT2G17036, AT2G17060, AT2G17110, AT2G17115,
AT2G17140, AT2G17442, AT2G17460, AT2G17540, AT2G17610, AT2G17723, AT2G17740, AT2G17760, AT2G17830, AT2G17880, AT2G17920, AT2G17930, AT2G17960, AT2G17970, AT2G18010, AT2G18070, AT2G18090, AT2G18140, AT2G18150, AT2G18162, AT2G18180, AT2G18220, AT2G18480, AT2G18490, AT2G18530,
AT2G18570, AT2G18580, AT2G18590, AT2G18600, AT2G18630, AT2G18750, AT2G18770, AT2G18780, AT2G18810, AT2G18890, AT2G18910, AT2G18920, AT2G18969, AT2G18980, AT2G19010, AT2G19090, AT2G19120, AT2G19130, AT2G19150, AT2G19160, AT2G19180, AT2G19210, AT2G19220, AT2G19240, AT2G19290

Transcription factor: DAG2 (AT2G46590)
